Organism: Canis lupus familiaris
Source: Gene Ontology annotations
Aspect: biological process
Evidence codes: IEA electronic annotation

Genes annotated directly (1):
- ABCA5 (ATP binding cassette subfamily A member 5): involved in, IEA

GO term: positive regulation of reverse cholesterol transport
Any process that activates or increases the frequency, rate or extent of reverse cholesterol transport.
Identifier: GO:1903064
Synonyms: up regulation of reverse cholesterol transport; up-regulation of reverse cholesterol transport; upregulation of reverse cholesterol transport
Parent terms: is a positive regulation of cholesterol transport; is a regulation of reverse cholesterol transport
Regulates: positively regulates reverse cholesterol transport
